Organism: Homo sapiens
Source: DisGeNET, all sources
Class: Disease or Syndrome

Score 0.1 to 0.3 (36):
ACAT1, BRAF, CTNNB1, DHCR7, DNMT1, DPYS, FBP1, GJB1, HCRT, HLA-DQB1, HLA-DRB1, HMGCL, IL12A, IL12RB1, IRF5, MUSK, MYOD1, NF2, NUP88, PDGFB, POU2AF1, PRPS1, PTS, RAPSN, SLC22A5,
SMARCB1, SPIB, NAA10, TNFSF15, ZNF365, TNPO3, SUFU, TWNK, MMEL1, COA8, DOK7

Score below 0.1, mostly text-mined (3):
- COMT (catechol-O-methyltransferase)
- ATXN3 (ataxin 3)
- ATXN1 (ataxin 1)

Disease: Excessive daytime somnolence
UMLS: C0694563
